Compound: Yohimbine
Species: Homo sapiens
Database: DSigDB
Evidence: PubChem bioassay activity

Targets (12):
- AHR (aryl hydrocarbon receptor): AhR Potency (uM) 7.4978 uM
- EHMT2 (euchromatic histone lysine methyltransferase 2): Potency 21.1923 uM
- DRD3 (dopamine receptor D3)
- DRD1 (dopamine receptor D1): Potency 17.7828 uM
- HTR1A (5-hydroxytryptamine receptor 1A)
- HTR1E (5-hydroxytryptamine receptor 1E)
- HTR2B (5-hydroxytryptamine receptor 2B)
- HTR1D (5-hydroxytryptamine receptor 1D)
- HTR1B (5-hydroxytryptamine receptor 1B)
- HTR1F (5-hydroxytryptamine receptor 1F)
- HTR7 (5-hydroxytryptamine receptor 7)
- HTR5A (5-hydroxytryptamine receptor 5A)
